Organism: Sus scrofa
Source: Gene Ontology annotations
Aspect: molecular function
Evidence codes: IBA biological aspect of ancestor; IEA electronic annotation

Genes annotated directly (2):
- HEXIM1 (HEXIM P-TEFb complex subunit 1): enables, IBA; IEA
- HEXIM2 (HEXIM P-TEFb complex subunit 2): enables, IBA; IEA

Genes annotated directly: enables, IEA (4):
DDX21, CCNT2, CCNT1, LARP7

GO term: 7SK snRNA binding
Binding to a 7SK small nuclear RNA (7SK snRNA).
Identifier: GO:0097322
Synonyms: 7SK small nuclear RNA binding
Parent terms: is a snRNA binding
